# anion binding

Organism: Gallus gallus
Source: Gene Ontology annotations
Aspect: molecular function
Further genes annotated only to more specific terms: 1937
Evidence codes: IEA electronic annotation

Binding to an anion, a charged atom or group of atoms with a net negative charge.

Genes annotated directly (3):
- ADAP1 (ArfGAP with dual PH domains 1): enables, IEA
- ADAP1L (arf-GAP with dual PH domain-containing protein 1-like): enables, IEA
- ADAP2 (ArfGAP with dual PH domains 2): enables, IEA

Identifier: GO:0043168
Parent terms: is a ion binding
Child terms with annotated genes: inositol hexakisphosphate binding (3); phosphatidylserine binding (30); UTP binding (1); ATP binding (1114); GTP binding (303); phosphatidylinositol-3,4,5-trisphosphate binding (22); FMN binding (13); phosphatidylinositol-5-phosphate binding (13); AMP binding (8); GMP binding (1); GDP binding (36); pyridoxal phosphate binding (47); cAMP binding (13); cGMP binding (8); thiamine pyrophosphate binding (7); phosphopantetheine binding (1); chloride ion binding (5); carboxylic acid binding (121); dGTP binding (1); phosphatidylinositol binding (94); ethanol binding (1); cyclic-di-GMP binding (1); lysophosphatidic acid binding (6); phosphate ion binding (4); sulfate binding (1); alkanesulfonate binding (1); glutathione binding (6); ADP binding (23); inositol 1,3,4,5 tetrakisphosphate binding (2); suramin binding (1); 3'-phosphoadenosine 5'-phosphosulfate binding (1); flavin adenine dinucleotide binding (75); 2',3'-cyclic GMP-AMP binding (2); fructose-6-phosphate binding (3); phosphatidylinositol-4-phosphate binding (19); phosphatidic acid binding (17); NADP+ binding (2); NADPH binding (7); NAD+ binding (14); NADH binding (3); inositol 1,4,5 trisphosphate binding (9); ADP-D-ribose binding (3); coenzyme A binding (1); acyl-CoA binding (13); phosphatidylglycerol binding (8); ceramide 1-phosphate binding (2); riboflavin binding (1); phosphatidylinositol bisphosphate binding (80); enterobactin binding (1); Ac-Asp-Glu binding (1)
